# PD226626

Organism: Homo sapiens
Source: Probes & Drugs

Targets (6):
- MAPT (microtubule associated protein tau): biochemical pActivity 5.55
- ALDH1A1 (aldehyde dehydrogenase 1 family member A1): biochemical pActivity 4.95
- BLM (BLM RecQ like helicase): biochemical pActivity 4.75
- HPGD (15-hydroxyprostaglandin dehydrogenase): biochemical pActivity 5.0
- TGR: biochemical pActivity 4.65
- FBXO3 (F-box protein 3): biochemical pActivity 5.5
